Pathway: alfentanil pharmacodynamics pathway
Species: Homo sapiens
Database: Rat Genome Database Pathway Ontology annotations
Description: The pathway of alfentanil-target interaction and of the biochemical or physiological responses to drug. The drug is an agonist for mu opioid receptors, is classified as a restrictive drug and is almost exclusively used for anesthesia in surgery. Genetic variations can cause differences in the response of the organism to the drug.
Identifier: PW:0001634
Parent terms: is a alfentanil drug pathway
Evidence codes: EXP inferred from experiment

Genes annotated directly: EXP from SMPDB (30):
ADRA1A ATP1A1 ATP1A2 ATP1A3 ATP1A4 ATP1B1 ATP1B2 ATP1B3 ATP1B4 CACNA1A CACNA2D2 CACNB1 CHRNA4 CHRNB2 DRD1 FXYD2 GRIN1 GRIN2A GRIN3A HTR1A KCND2 KCNIP2 OPRM1 PCSK2 POMC
SCN10A SCN1B SLC6A2 SLC6A3 SLC6A4
